GO term: positive regulation of cytoplasmic stress granule assembly
Species: Bos taurus
Database: Gene Ontology annotations
Description: Any process that starts or increases the rate, frequency or extent of cytoplasmic stress granule assembly, the aggregation, arrangement and bonding together of proteins and RNA molecules to form a cytoplasmic stress granule.
Identifier: GO:0062029
Parent terms: is a regulation of cytoplasmic stress granule assembly; is a positive regulation of organelle assembly
Regulates: positively regulates cytoplasmic stress granule assembly
Aspect: biological process
Evidence codes: IEA electronic annotation; ISS sequence or structural similarity

Genes annotated directly (2):
- CAPRIN1 (cell cycle associated protein 1): involved in, ISS; IEA
- UBAP2L (ubiquitin associated protein 2 like): involved in, IEA
